# decreased round spermatid number

Organism: Mus musculus
Source: Mouse Genome Informatics, Mammalian Phenotype annotations of single-gene genotypes

reduced numbers of round spermatids

Genes whose perturbation gives this phenotype (23):
- Acox1 (acyl-Coenzyme A oxidase 1, palmitoyl): Acox1<tm1Jkr>/Acox1<tm1Jkr> PMID:8798738
- Acvr2a (activin receptor IIA): Acvr2a<tm1Zuk>/Acvr2a<tm1Zuk> PMID:11416011
- Agpat1 (1-acylglycerol-3-phosphate O-acyltransferase 1): Agpat1<tm1Garg>/Agpat1<tm1Garg> PMID:28973305
- Brdt (bromodomain, testis-specific): Brdt<tm1a(EUCOMM)Wtsi>/Brdt<tm1a(EUCOMM)Wtsi> PMID:26994494
- Brme1 (break repair meiotic recombinase recruitment factor 1): Brme1<em1Zhal>/Brme1<em1Zhal> PMID:32463460
- Bscl2 (BSCL2 lipid droplet biogenesis associated, seipin): Bscl2<tm1.2Gliu>/Bscl2<tm1.2Gliu> PMID:24778225
- Btbd18 (BTB domain containing 18): Btbd18<tm1Dean>/Btbd18<tm1Dean> PMID:28292424
- Cyp19a1 (cytochrome P450, family 19, subfamily a, polypeptide 1): Cyp19a1<tm1Esi>/Cyp19a1<tm1Esi> PMID:10393934
- Ddias (DNA damage-induced apoptosis suppressor): Ddias<tm1Enik>/Ddias<tm1Enik> PMID:17515607
- Fshb (follicle stimulating hormone beta): Fshb<tm1Zuk>/Fshb<tm1Zuk> PMID:11416011
- Fshr (follicle stimulating hormone receptor): Fshr<tm1Saco>/Fshr<tm1Saco> PMID:11466221
- Hspa4 (heat shock protein family A (Hsp70) member 4): Hspa4<tm1Imad>/Hspa4<tm1Imad> PMID:21487003
- Hspbp1 (HSPA (heat shock 70kDa) binding protein, cytoplasmic cochaperone 1): Hspbp1<tm1Jhoh>/Hspbp1<tm1Jhoh> PMID:24899640
- Kctd19 (potassium channel tetramerisation domain containing 19): Kctd19<em1Osb>/Kctd19<em1Osb> PMID:33961623
- Kpna6 (karyopherin subunit alpha 6): Kpna6<Gt(AJ0609)Wtsi>/Kpna6<Gt(AJ0609)Wtsi> PMID:34473250; Kpna6<tm1Bdr>/Kpna6<tm1Bdr> PMID:34473250
- Map2 (microtubule-associated protein 2): Map2<repro4>/Map2<repro4> PMID:24501684
- Rbmxl2 (RNA binding motif protein, X-linked-like 2): Rbmxl2<tm1.2Dell>/Rbmxl2<tm1.2Dell> PMID:30674417
- Rfx2 (regulatory factor X, 2 (influences HLA class II expression)): Rfx2<tm1Hncs>/Rfx2<tm1Hncs> PMID:26853561
- Sbf1 (SET binding factor 1): Sbf1<tm1Mlc>/Sbf1<tm1Mlc> PMID:11994405
- Spdya (speedy/RINGO cell cycle regulator family, member A): Spdya<tm1.1Klad>/Spdya<tm1.1Klad> PMID:28031483
- Tdrd12 (tudor domain containing 12): Tdrd12<tm1Yam>/Tdrd12<tm1Yam> PMID:24067652
- Tsc22d3 (TSC22 domain family, member 3): Tsc22d3<tm1.1Ric>/Y PMID:22110132
- Zmym3 (zinc finger, MYM-type 3): Zmym3<em1Hncs>/Zmym3<em1Hncs> PMID:28661483

Identifier: MP:0014634
Synonyms: reduced early spermatid numbers
Parent terms: is a abnormal round spermatid morphology; is a decreased spermatid number
